# 3-methylcrotonyl-CoA carboxylase deficiency

Organism: Homo sapiens
Source: Rat Genome Database disease ontology annotations
Evidence codes: IAGP association of genotype and phenotype

An amino acid metabolic disorder that is classified by inadequate levels of the enzyme 3-methylcrotonyl-CoA carboxylase that helps break down proteins containing the amino acid leucine. This disease has symptom muscular hypotonia (weak muscle tone), has symptom muscular atrophy, has symptom feeding difficulties, has symptom recurrent episodes of vomiting and diarrhea, and has symptom lethargy.

Genes annotated directly (2):
- MCCC1 (methylcrotonyl-CoA carboxylase subunit 1): IAGP from ClinVar; IAGP from ClinVar PMID:17576681; IAGP from ClinVar PMID:22642865; 2 more
- MCCC2 (methylcrotonyl-CoA carboxylase subunit 2): IAGP from ClinVar; IAGP from ClinVar PMID:11181649; IAGP from ClinVar PMID:16010683; 8 more

Identifier: DOID:0050710
Synonyms: 3-MCC deficiency; 3MCC deficiency; 3-methylcrotonyl-Coenzyme A carboxylase deficiency; 3-Methylcrotonylglycinuria; BMCC deficiency; Deficiency of Methylcrotonoyl-Coa Carboxylase
Parent terms: is a autosomal recessive disease; is a muscle tissue disease; is a urea cycle disorder
Child terms with annotated genes: 3-methylcrotonyl-CoA carboxylase 1 deficiency (1); 3-methylcrotonyl-CoA carboxylase 2 deficiency (1)
